Organism: Macaca mulatta
Source: Gene Ontology annotations
Aspect: molecular function
Evidence codes: IBA biological aspect of ancestor; IEA electronic annotation

Genes annotated directly (4):
- GBA3: enables, IEA
- GBA2: enables, IEA
- GBA1: enables, IEA; IBA
- LCTL (lactase like): enables, IEA

GO term: glucosylceramidase activity
Catalysis of the reaction: D-glucosyl-N-acylsphingosine + H2O = D-glucose + N-acylsphingosine.
Identifier: GO:0004348
Parent terms: is a glycosylceramidase activity
